fatty acid elongation, monounsaturated fatty acid
Candida albicans SC5314, Gene Ontology annotations

Elongation of a fatty acid chain into which one C-C double bond has been introduced.

Identifier: GO:0034625
Parent terms: is a fatty acid elongation, unsaturated fatty acid
Aspect: biological process
Evidence codes: IBA biological aspect of ancestor

Genes annotated directly (3):
- CAALFM_C305280CA (uncharacterized protein): involved in, IBA
- FEN12 (fatty acid elongase): involved in, IBA
- FEN1 (fatty acid elongase): involved in, IBA
